# PRG2

Organism: Homo sapiens
Source: Enrichr library BioPlex 2017
Set type: proteins that physically interact with the named protein or belong to its complex
Resource: http://bioplex.hms.harvard.edu/

Genes (42):
- WDR26 (WD repeat domain 26)
- ZNF589 (zinc finger protein 589)
- ZMYND19 (zinc finger MYND-type containing 19)
- GID8 (GID complex subunit 8 homolog)
- SLC25A11 (solute carrier family 25 member 11)
- ZNF460 (zinc finger protein 460)
- YPEL5 (yippee like 5)
- RANBP10 (RAN binding protein 10)
- TOR3A (torsin family 3 member A)
- RMND5A (required for meiotic nuclear division 5 homolog A)
- PASK (PAS domain containing serine/threonine kinase)
- ADAMTS1 (ADAM metallopeptidase with thrombospondin type 1 motif 1)
- TRPC4AP (transient receptor potential cation channel subfamily C member 4 associated protein)
- ADAMTS2 (ADAM metallopeptidase with thrombospondin type 1 motif 2)
- MKLN1 (muskelin 1)
- GPRASP2 (G protein-coupled receptor associated sorting protein 2)
- DICER1 (dicer 1, ribonuclease III)
- SIPA1L2 (signal induced proliferation associated 1 like 2)
- GALNS (galactosamine (N-acetyl)-6-sulfatase)
- RANBP9 (RAN binding protein 9)
- DVL2 (dishevelled segment polarity protein 2)
- N4BP2L2 (NEDD4 binding protein 2 like 2)
- JMJD4 (jumonji domain containing 4)
- TUBA4A (tubulin alpha 4a)
- POFUT4 (protein O-fucosyltransferase 4)
- FOXF2 (forkhead box F2)
- TUBB1 (tubulin beta 1 class VI)
- FOXF1 (forkhead box F1)
- ARMC8 (armadillo repeat containing 8)
- LOC100507680
- MAEA (macrophage erythroblast attacher, E3 ubiquitin ligase)
- MTFR1L (mitochondrial fission regulator 1 like)
- GID4 (GID complex subunit 4 homolog)
- SPEM1 (spermatid maturation 1)
- PPP6R1 (protein phosphatase 6 regulatory subunit 1)
- PCSK5 (proprotein convertase subtilisin/kexin type 5)
- POTEE (POTE ankyrin domain family member E)
- VWDE (von Willebrand factor D and EGF domains)
- ZSWIM8 (zinc finger SWIM-type containing 8)
- LDLR (low density lipoprotein receptor)
- ALG13 (ALG13 UDP-N-acetylglucosaminyltransferase subunit)
- SELENON (selenoprotein N)
